# histone methyltransferase activity

Organism: Candida parapsilosis CDC317
Source: Gene Ontology annotations
Aspect: molecular function
Evidence codes: IEA electronic annotation

Catalysis of the reaction: S-adenosyl-L-methionine + histone = S-adenosyl-L-homocysteine + methyl-histone. Histone methylation generally occurs on either an arginine or a lysine residue.

Genes annotated directly (1):
- SET2 (histone methyltransferase): enables, IEA

Identifier: GO:0042054
Synonyms: histone methylase activity; histone N-methyltransferase activity
Parent terms: is a protein methyltransferase activity; is a histone modifying activity
